Gene list: PMC8200445-JCSM-12-629-s002.xlsx-RET Vs disuse-Down RET And Up Disuse Modules RET
Species: Homo sapiens
Database: Enrichr library Rummagene kinases
Study: PMC8200445
Set type: gene sets mined from supplementary tables of open-access papers
Resource: https://rummagene.com/

Genes (29):
- CEBPZ (CCAAT enhancer binding protein zeta)
- CNOT4 (CCR4-NOT transcription complex subunit 4)
- U2SURP (U2 snRNP associated SURP domain containing)
- SCAF11 (SR-related CTD associated factor 11)
- PUM1 (pumilio RNA binding family member 1)
- ECPAS (Ecm29 proteasome adaptor and scaffold)
- LSM14A (LSM14A mRNA processing body assembly factor)
- SERBP1 (SERPINE1 mRNA binding protein 1)
- HNRNPDL (heterogeneous nuclear ribonucleoprotein D like)
- EIF5 (eukaryotic translation initiation factor 5)
- PJA2 (praja ring finger ubiquitin ligase 2)
- MTF2 (metal response element binding transcription factor 2)
- UBE3A (ubiquitin protein ligase E3A)
- EIF3A (eukaryotic translation initiation factor 3 subunit A)
- WBP4 (WW domain binding protein 4)
- KIAA0232 (KIAA0232)
- AGGF1 (angiogenic factor with G-patch and FHA domains 1)
- PRKAA2 (protein kinase AMP-activated catalytic subunit alpha 2)
- USO1 (USO1 vesicle transport factor)
- CUL3 (cullin 3)
- VEZF1 (vascular endothelial zinc finger 1)
- STAG2 (STAG2 cohesin complex component)
- ZMYND11 (zinc finger MYND-type containing 11)
- RIF1 (replication timing regulatory factor 1)
- KRR1 (KRR1 small subunit processome component)
- ZBTB20 (zinc finger and BTB domain containing 20)
- PTPN11 (protein tyrosine phosphatase non-receptor type 11)
- SREK1 (splicing regulatory glutamic acid and lysine rich protein 1)
- FXR1 (FMR1 autosomal homolog 1)
